Organism: Drosophila melanogaster
Source: Gene Ontology annotations
Aspect: biological process
Evidence codes: IBA biological aspect of ancestor; IEA electronic annotation; IMP mutant phenotype

Genes annotated directly (4):
- Cln3 (Cln3): involved in, IBA
- lovit (loss of visual transmission): involved in, IEA
- wash (washout): involved in, IMP PMID:27884932
- Slc45-1 (Solute carrier family 45 member 1): involved in, IEA

GO term: lysosomal lumen pH elevation
Any process that increases the pH of the lysosomal lumen, corresponding to a decrease in hydrogen ion concentration.
Identifier: GO:0035752
Synonyms: lysosome pH elevation
Parent terms: is a intracellular pH elevation
